Abnormal lower motor neuron morphology
Homo sapiens, Human Phenotype Ontology gene annotations

Any structural anomaly of the lower motor neuron.

Identifier: HP:0002366
Synonyms: Lower motor neuron disease; Lower motor neuron manifestations; Lower motor neuron signs
Parent terms: is a Abnormal peripheral nervous system morphology; is a Abnormal motor neuron morphology

Genes with this phenotype in their diseases (26):
- ALS2 (alsin Rho guanine nucleotide exchange factor ALS2): amyotrophic lateral sclerosis type 2, juvenile (OMIM:205100); infantile-onset ascending hereditary spastic paralysis (OMIM:607225)
- ASAH1 (N-acylsphingosine amidohydrolase 1): Spinal muscular atrophy-progressive myoclonic epilepsy syndrome (ORPHA:2590, very frequent)
- ATXN3 (ataxin 3): Machado-Joseph disease type 3 (ORPHA:276244, frequent)
- C19orf12 (chromosome 19 open reading frame 12): neurodegeneration with brain iron accumulation 4 (OMIM:614298)
- C9orf72 (C9orf72-SMCR8 complex subunit): frontotemporal dementia and/or amyotrophic lateral sclerosis 1 (OMIM:105550)
- CHCHD10 (coiled-coil-helix-coiled-coil-helix domain containing 10): Frontotemporal dementia with motor neuron disease (ORPHA:275872, very frequent)
- CHMP2B (charged multivesicular body protein 2B): Progressive non-fluent aphasia (ORPHA:100070, occasional)
- DCTN1 (dynactin subunit 1): neuronopathy, distal hereditary motor, type 7B (OMIM:607641)
- FUS (FUS DNA/RNA binding protein): Frontotemporal dementia with motor neuron disease (ORPHA:275872, very frequent)
- GRN (granulin precursor): Progressive non-fluent aphasia (ORPHA:100070, occasional)
- MAPT (microtubule associated protein tau): Progressive non-fluent aphasia (ORPHA:100070, occasional)
- MATR3 (matrin 3): amyotrophic lateral sclerosis type 21 (OMIM:606070)
- PLEKHG5 (pleckstrin homology and RhoGEF domain containing G5): neuronopathy, distal hereditary motor, autosomal recessive 4 (OMIM:611067)
- PSEN1 (presenilin 1): Progressive non-fluent aphasia (ORPHA:100070, occasional)
- SETX (senataxin): amyotrophic lateral sclerosis type 4 (OMIM:602433)
- SPG11 (SPG11 vesicle trafficking associated, spatacsin): amyotrophic lateral sclerosis type 5 (OMIM:602099)
- SPG7 (SPG7 matrix AAA peptidase subunit, paraplegin): Primary lateral sclerosis (ORPHA:35689)
- SQSTM1 (sequestosome 1): frontotemporal dementia and/or amyotrophic lateral sclerosis 3 (OMIM:616437); Frontotemporal dementia with motor neuron disease (ORPHA:275872, very frequent)
- TARDBP (TAR DNA binding protein): Frontotemporal dementia with motor neuron disease (ORPHA:275872, very frequent)
- TBK1 (TANK binding kinase 1): frontotemporal dementia and/or amyotrophic lateral sclerosis 4 (OMIM:616439); Frontotemporal dementia with motor neuron disease (ORPHA:275872, very frequent)
- TMEM106B (transmembrane protein 106B): Progressive non-fluent aphasia (ORPHA:100070, occasional)
- TREM2 (triggering receptor expressed on myeloid cells 2): Progressive non-fluent aphasia (ORPHA:100070, occasional)
- TRPM7 (transient receptor potential cation channel subfamily M member 7): amyotrophic lateral sclerosis-parkinsonism-dementia complex (OMIM:105500)
- VCP (valosin containing protein): frontotemporal dementia and/or amyotrophic lateral sclerosis 6 (OMIM:613954); Frontotemporal dementia with motor neuron disease (ORPHA:275872, very frequent); Progressive non-fluent aphasia (ORPHA:100070, occasional)
- VPS13D (vacuolar protein sorting 13 homolog D): Autosomal recessive cerebellar ataxia-movement disorder syndrome (ORPHA:95434, very frequent)
- VPS41 (VPS41 subunit of HOPS complex): Autosomal recessive cerebellar ataxia-movement disorder syndrome (ORPHA:95434, very frequent)
